Organism: Macaca mulatta
Source: Gene Ontology annotations
Aspect: molecular function
Evidence codes: IEA electronic annotation

Genes annotated directly (1):
- ALOX12B (arachidonate 12-lipoxygenase, 12R type): enables, IEA

GO term: linoleate 9S-lipoxygenase activity
Catalysis of the reaction: linoleate + O2 = (9S,10E,12Z)-9-hydroperoxy-10,12-octadecadienoate.
Identifier: GO:1990136
Synonyms: linoleate:oxygen 9S-oxidoreductase activity
Parent terms: is a oxidoreductase activity, acting on single donors with incorporation of molecular oxygen, incorporation of two atoms of oxygen
